Factor: Terf2ip (telomeric repeat binding factor 2, interacting protein)
Species: Mus musculus
Database: ChIP-Atlas target genes
Method: ChIP-seq peaks within 1 kb of the transcription start site, averaged over public experiments; at most 1,000 genes are listed

Genes ranked by mean peak score (28):
Rps29 Asmt Oasl1 Rnf187 Prepl Camkmt Pgk1 Crebzf Scn8a Vmn2r4 Wasf1 Cdc40 Npm2 Naaa Taf6 Cnpy4 Ostc Riok2 Cdca7 Phf5a Aco2 Scn2b Mtmr7 Rpl32 Sspn
Med23 Smarcc2 Arid5b
